Gene set: LP-1
Species: Homo sapiens
Database: Harmonizome dataset Klijn et al., Nat. Biotechnol., 2015 Cell Line Gene Expression Profiles
Set type: cell line
Association: gene-cell line associations by differential expression of gene across cell lines
Measurement: gene expression by RNA-seq

High expression (1639):
TEX22, DUSP28, CALML4, ZBTB37, CDNF, H1-10-AS1, ZNF37BP, LOC653712, SUPT3H, SRPK2, LGMN, TIGD7, PIK3IP1, CAMKK2, ZNF75A, PIM2, POLL, LOC646762, PATL2, LINC01004, LINC00921, LOC100129781, ERVK13-1, CTSO, ACBD4,
INTS12, CFLAR, PPM1L, LOC100147773, ANKRD16, PPP1R2, PLEKHH3, MRPS14, KLF13, CFLAR-AS1, LINC01126, LOC100507053, ALG1L1P, CASP8, ZC3H11A, PELI1, LOC285819, SMG7-AS1, DNAJC27-AS1, YPEL3, C16orf86, SPATA31H1, PLEKHA7, RO60, APOBEC3F,
MORC2, KIAA1217, MFSD11, ANKRD31, SNX32, TUBG2, TERT, SRP14-DT, SLC25A36, FAM86JP, EDEM3, FMNL1, RNF19A, TOLLIP-DT, TMEM44-AS1, CCR10, ZNF200, LIMD1, PCED1A, LIMD1-AS1, CNDP2, TP53INP1, DCAF8, LOC653739, LETM1,
DNAJC30, RNF32, CYREN, LOC100287049, DEDD, ATOSA, DNHD1, ISCU, CALCOCO1, PIGM, MIR17HG, GOLGA6L5P, RETREG3, RFX5, RUNX2, GATAD2B, TMEM140, SWT1, CORO7-PAM16, TMEM101, UCHL5, ZGPAT, CORO7, CDYL, PDP2,
MED12, LINC-PINT, NBEAL1, MXI1, SELPLG, ZEB1-AS1, YY1AP1, LOC100506476, CCDC7, TTC17, CCNDBP1, H1-10, EZH1, ZNF391, ANKRD37, BMI1, GLT8D1, SH2B2, C6orf52, AHNAK, ZNRF2P2, NHLRC4, CPEB3, MYL5, CBY3,
UBE2Q2P1, RNPEPL1, ARID3C, AMPD1, LOC400927, RNF122, RORA, BTG2, ZNF783, EIF2AK3, LINC00997, PHF21A, CEP350, LETMD1, INO80B, GOLGA8A, METTL18, COMMD3-BMI1, FBXL9P, LOC283693, CHST15, SCAMP3, MTHFSD, TPI1P2, NOAZFP,
LMBR1L, BOD1L1, DENND10, AGK, ZNRF2P1, SRSF6, LOC730101, LYSMD4, FRMD6-AS1, TMEM186, LOC100289361, NBPF10, SNORD81, CCNL1, HMBOX1, ZNF141, TRADD, NBPF15, UTP3, SFXN4, TADA1, COMMD3, TMPRSS9, EPCIP-AS1, METTL25B,
FAM47E-STBD1, DOCK3, TWNK, EXOC2, AKAP3, HIVEP1, FAN1, ZNF862, PGGHG, C17orf100, ADM2, TUBGCP6, PPP1R2B, SPSB3, VPS37B, FBXO41, LOC100506538, APOBEC3D, LIME1, STBD1, TRMT44, KLF6, AGAP1, DNAAF1, ZKSCAN8P1,
PPOX, LOC100289561, MIR4712, LOC100506753, SDAD1, LRP2BP, TTC41P, ZSCAN30, SRPRB, TSC22D3, PCYOX1L, ZNF485, SGSH, ZBTB38, LINC00667, INO80B-WBP1, DUSP22, ADAMTS13, LOC644794, ASH1L-AS1, DICER1-AS1, ZNF276, ZNF154, TET1, C11orf71,
SMARCAL1, RUFY3, FHL1, FBH1, B4GALT3, SMG1P3, CLN6, CUTC, NIT1, TSEN15, KIF21B, STARD9, NEAT1, TMC8, DPY19L2P3, GLDC, HLA-L, GABPB1-AS1, CRADD, DNAH2, ANKRD12, CAMK2A, TRIB1, NHEJ1, LINC00910,
GOLGA8B, OXLD1, PRMT2IP, SPCS3, TAB1, ASF1A, CBX3P2, NUDT17, PAQR6, ZNF548, LOC100270804, PCAT6, MANEA, H2AC15, LOC100506276, TCAF2, METTL13, OLMALINC, TOB2P1, FNBP4, L3MBTL1, PRPF18, CHIC1, LINC00938, MOGS,
RRP8, PRKRIP1, FHIT, LOC100630923, H2AC11, CARF, HMOX1, OSER1-DT, STK4, UFSP2, ASB16, MIR210HG, FAM86HP, CEP83-DT, PLEKHM3, ANKZF1, PRRC2C, STEAP1, PRORSD1P, SYNGR2, NRSN2-AS1, LOC100653247, ARHGEF12, BAK1, SNX18,
FOXO4, NSD2, RAD51-AS1, AGBL3, MCL1, SETDB1, CHFR, ZNF800, TMEM198B, KMT2E, CASP10, NFIL3, PLA2G6, STKLD1, ZNF460, ACSF3, WDPCP, BOLA1, HSBP1L1, FBXW8, PBXIP1, ARNT, SNX25, ZNF263, MRPL10,
MED13L, EIF3J-DT, UBA5, SNORD95, LINC01003, MORC2-AS1, DENND4B, FTX, CAMK1D, DLEC1, GPATCH4, ALG10B, SNORD47, SESN1, C1orf21, FOXN3, ZBED5, OTUD5, POLG2, IL27RA, RBBP6, MPI, RPSA2, KCTD18, DNAJC1,
KDM7A, N4BP2, PEX11B, LOC100129104, MEIG1, TLCD5, SLC26A11, PDE3B, RBM33, LOC100507501, KANSL1, CFAP69, MAP1LC3B2, MIR4453HG, NOTCH2NLA, SOCS2, CTBP1-DT, PLAG1, ZKSCAN4, CBX4, RPP38, PLAAT4, GABPB2, ZNF3, UAP1,
ELK4, TRMT1L, CSTF2T, SCRN2, P4HA1, LOC100289230, TMCC1-DT, ALOX12B, LINC00963, DCTD, TRPM7, JMY, H2AC13, PGBD4, ZKSCAN8, PIGC, PRDM1, AFF1, MBLAC2, RNF32-DT, MATN1-AS1, COX15, LOC100652768, PEX19, LOC100289098,
CFAP126, RPRD2, FOXO3, GAS5, LOC100131564, TTLL1, NDUFV2, ANKRD46, BCL2, VPS39, LOC100505564, SEL1L, FBXL8, ATP6AP1L, CARMIL2, PUS3, TXNDC11, FAM186B, VPS13C, APOBEC3C, STS, SNHG20, SRSF2, PSTK, ZNF605,
HAX1, RPL32P3, URB1-DT, SLC2A11, PRCC, ANP32A-IT1, SLC9A8, CDK6, INCA1, ADPGK, LINC01061, UPK3BL1, NCBP2AS2, C21orf91, SLC38A5, PHYKPL, TSPAN33, NFKBIL1, ATXN1L, TMC6, ELAC1, USP36, DNM1P35, LOC100507554, ZNF33B,
ZAN, BLTP1, LOC100293044, SNORA55, POGK, LOC100507670, DIP2C, BCDIN3D, MAPKAPK5-AS1, PPP1R15B, ANKMY1, LOC728743, GPT, ZNF580, DCAF16, ATF6, LOC100505771, SDCBP2-AS1, ENO3, LOC100507250, ZNF267, P2RX4, ALOX12, ATP8B5P, MPHOSPH10,
GTSE1-DT, CFAP68, NOA1, NKAPP1, PABPC4, KDM3A, HERPUD1, POLR2J2, TRMT10A, UQCRB, TRIM66, RPS27, HSF4, CDC73, FLJ38717, KASH5, LITAF, RAB30-DT, ADPGK-AS1, ARMC2, MYSM1, CELF6, CLHC1, H2BC15, ZNF407-AS1,
ZNF33A, ITGAX, NEURL2, FAM171A1, LOC100630918, ZNF121, LOC100335030, METTL23, NLGN3, KMT2C, SLC16A8, CTAGE7P, MT-TF, POP5, PIAS2, DDX28, UQCC6, ELL2, ZDBF2, USP21, PPM1M, KICS2, SF3B2, KLHL24, NFKB2,
NMRK1, KAT6B, CLIC2, SPG11, KMT2E-AS1, WBP1L, EIF2B1, NFE2L1, HMCES, PAXIP1-DT, SNORD79, ZXDB, C15orf40, HBS1L, AMPD3, UNC13B, DHX38, POLR3C, CCDC163, GDF9, TMEM42, ARID3B, TSPOAP1-AS1, TTC31, ZNF275,
H2BC18, TAFAZZIN, ITM2C, PKDREJ, GON4L, ALG2, ODR4, BMS1P4, SERINC4, TTLL13, XPOT, DARS2, FMO4, EIF3A, IST1, VPS13B, TMEM169, CYTH1, LOC100507395, PHC3, SPATA25, LINC01311, RNF103, STIM1, ZNF174,
SNORD22, DET1, TAF6L, INHBE, SREBF2, DEPTOR, SIRT4, EFCAB13, LOC644656, BACC1, LOC100506023, HOMER3, VAMP2, DDX17, ZBTB33, PRKAB2, PMVK, COX18, PDK1, LOC554206, PDPR, TUT7, TEAD1, H2BC20P, NME3,
MIR497HG, GPBP1, DNAH17, LOC100130357, GAB1, MB21D2, UFC1, FAM117A, HCG27, SAMD9L, UBN2, TARS2, CNTLN, MIB1, COQ5, KLF2, MIR570HG, GRSF1, DGKE, DAP3, ZNF687, CHKB, DENND4A, ZBTB25, H3C10,
NKRF, MDM4, SNORD59B, POGZ, ERN1, LINC00652, DNAH6, GUF1, UBE2H, FBXO46, TXNDC5, RFLNB, ANKRD24, MUS81, ABHD14B, SH2B1, REST, SSR2, SNORD44, SNORD59A, PPP3CC, ROCK1, UBR5, ITGB7, SNHG8,
SLC24A1, LOC90834, ALG3, POLR1HASP, INO80D, UBE2E1, SMCR8, SPAG4, ASIC3, LOC100506551, LINC01000, CDKN2C, DDX59, MAP3K14-AS1, WDR24, GNRHR, SLC25A20, LOC100508329, LOC339666, ATXN2L, FBXO48, CAPN10, SNORD78, SEC31B, OCLM,
MGC72080, IL6R, ADD3, SDHC, PYGO2, GAS5-AS1, YTHDC1, RABGAP1L, ATF3, LOC283887, DNAJB2, FAM114A2, GAPDHS, MTERF2, SIRT3, GHDC, SNORD76, TOMM40L, BACH1, KLLN, ZNF770, IQCB1, DEXI, CDV3, PINX1,
MYC, NBPF8, IL6ST, HSDL1, CHST7, OTUD6B, WDR19, NDUFS2, OXSM, DST, GSPT2, DPY19L1P1, TTC32, TUT1, DUSP12, LOC100291105, SLC23A1, GSDMB, MTND2P28, BLOC1S5-TXNDC5, TMEM232, SEPSECS, HMGA1P4, BTN2A2, CFAP96,
SIDT2, USP16, LOC283922, ZBTB10, NLRX1, SLC33A1, MARCHF8, PI4KB, DHODH, TTC28-AS1, MBD4, PIGZ, IGFLR1, OTUD1, ARFRP1, C2orf68, RC3H1, CATSPERD, RRAGD, SLC25A45, LINC00339, UBALD2, WEE2-AS1, HDHD2, CBLL1,
ENTREP3, PGAP2, HDAC7, MST1P2, PLCL2, SDHAP1, MRPL45P2, SPATA32, FLT3LG, MSL2, FEM1B, BMP8A, CWF19L2, RAB35, LINC00174, HDAC5, TMCC2, DCAF6, MIR616, ZSCAN29, ZCCHC8, PRR3, BTAF1, TBC1D17, CLDN15,
SESN2, DMTF1, C21orf91-OT1, XRN1, UHMK1, BCL6B, CSAD, UBR2, LOC100507291, HLA-DMA, HSD17B8, TMEM175, LENG9, THUMPD1, PCNT, WSB1, LOC100272217, ZNF280D, EIF3H, DDX51, MIEF1, PLPP6, TMEM150A, LOC344967, FDPS,
ANKRD36BP1, ANKDD1A, TMCC3, PHF3, USP30, NEK1, CHST12, CPSF4, VIRMA, RMDN1, C10orf95-AS1, MST1, DERL3, CREBRF, SLC9B2, UBE3A, WASHC2C, STX1B, CLK2, TAPBP, NCSTN, TBC1D25, INSIG1, MLST8, HCG11,
ZNF394, USF1, RNPC3, PITPNC1, LOC285074, NUDT18, PAN2, EBAG9, CELF1, C12orf76, TRRAP, UBE2J1, VAMP4, SLC26A5, RAB36, TBCC, MIR4453, INSR, LOC401320, OGFOD2, OGA, ZNF740, DTWD1, KDM7A-DT, TMC2,
RAPGEF1, ZNF767P, ERCC6L2-AS1, GLG1, RAF1, EIF3L, POLR2J3, AVEN, UBAC2-AS1, SP1, XBP1, LEKR1, RNF2, KLF10, EML3, ATP8B2, ARMCX6, IKZF5, ZFC3H1, PRKAR2A-AS1, LOC100505932, RASSF4, DENND2C, MBNL1, GNG7,
MIR1254-1, RBM48, SRSF5, NR1I3, TPR, ZNF652, RHOB, SNHG6, MR1, MALAT1, CCDC32, WDR11, KLHDC4, ZNF500, AMY2B, RUSC1-AS1, BMF, ZXDA, ACTMAP, TECPR1, NDST2, OXR1, NBR2, PET117, SPCS1,
ZNF777, PPP1R10, BCL9, RBM38, CHAC1, SLC25A41, GLCCI1, ERCC4, RASA4CP, ASTE1, RGL1, NGLY1, UBE2G1, ZNF37A, SEPTIN6, TTC7A, ZNF841, SEC24B-AS1, TOR3A, ACAD10, PRR14, LOC100289511, NAGPA-AS1, BMP8B, LOC374443,
PEX1, FICD, ADNP, REL, SMG5, EXOC1, FANCF, BBC3, PAXIP1-AS2, KLF3-AS1, ALG12, GORAB, SCOC-AS1, ARRDC3, RAB37, CRTC2, TMCO1, BMP6, KIZ, TMEM184C, EXOC4, LOC100506746, SH2D3C, C14orf93, CUEDC2,
VPS51, BCKDHA, BNIP3L, SUPT7L, ZSWIM1, CHTOP, USP30-AS1, BTN3A1, ATF4, ANAPC5, GPHRA, RNF125, KANSL1-AS1, APLF, ACTL10, ZBED3, TCP11L2, TTLL3, PSMD6-AS2, RB1CC1, AGA, SEC24A, LDLRAP1, LOC145783, CUL9,
FCSK, FAM24B-CUZD1, SLC4A1, AHSA2P, SLC35H1, H1-2, NFX1, RPUSD4, CDIP1, REPIN1, EP300, RBM12B, TAF1, SCART1, TMEM129, IFNAR2, HECTD4, FAS, ARL6IP5, AGBL2, ZNF217, LOC100132731, HSP90B1, DNAH12, CAMSAP2,
SUPV3L1, PELI2, ZBED3-AS1, SLC25A16, PAOX, RASD1, PTK2B, PIM1, RNF138P1, PMS2P5, THADA, LINC01089, TRAPPC6A, DNAJB9, LINC01530, ZNF681, CENPT, BCDIN3D-AS1, CLPX, LINC01140, LINC01431, POLI, SNORA75, TRAF6, SNORD31,
SNHG4, EMC2, ZNF610, NANOS1, LOC100506548, CLUHP3, NXF1, C22orf39, HESX1, LOC100506713, POLR3GL, CBR4, TIPRL, HELB, LOC100506302, OGT, NOS1AP, VPS72, OSBPL7, ACAD8, HLA-F-AS1, ASB16-AS1, EPB41L4A-AS1, CCDC78, PEX39,
AFMID, SNORA44, CYTOR, PIAS1, JUN, METTL16, ZNF425, MISO1, PLEKHM1P1, HCP5, GAA, LOC100507419, CCDC191, MCMDC2, EXD3, RPP25L, MIR3916, TBC1D14, THAP9-AS1, TMOD4, ZKSCAN3, LINC00663, SNAPIN, CYP2R1, DEF6,
H4C8, ACBD6, ELMOD2, GNL3, MRPL9, BRAP, TMEM183A, C19orf38, RELB, ISG20L2, LOC100506679, SCARNA16, RNF115, HS1BP3, GOLGA2P7, CEP68, PABIR1, LOC100129931, RNF215, ZNF587B, SMAD1, MCPH1, HAUS3, TSSK3, NBPF12,
RAB9A, MIR1204, MTMR10, SRBD1, MSTO1, ZBTB39, CHKB-CPT1B, FLJ37035, UBE2Q1, STPG3-AS1, PIAS3, RNMT, SLC16A14, MED9, FBXO24, SLC7A5P2, ZBTB22, ISG20, ZNF337, FNTA, DNAH1, N4BP1, ZNF277, VMAC, UBXN8,
SFT2D2, APOBEC2, AXDND1, CCDC88C, EOLA1-DT, INTS10, TMEM74B, EIF3F, CREB3L4, WDR59, CEP95, ZFAND1, SLC35E2A, UBXN7, LINC00471, LOC100507487, RFESD, TRIQK, SSPOP, VPS13A, ZBTB3, LPIN1, MAP3K1, HELQ, CCDC117,
ATP6V1E2, USP38, MT-TL1, ZNF182, CFAP97, NAA80, MATN1, MINDY1, ALDH1L2, BET1L, GOLGB1, GIGYF1, CCDC159, UPF2, MBD1, GTF3C3, ALKBH2, GP1BA, SCYL3, LOC100506282, MIR4687, ASH1L, HLA-B, LOC286437, TAF7,
ZNF573, KAT2A, C20orf96, CNNM2, PRR29, C2orf92, ERAP1, C10orf88, TBKBP1, SLC44A1, KANSL1L, LINC02210, DNMT3B, AIMP1, CFAP43, LOC645513, DEMA1, PVT1, PARD6G-AS1, TUBB1, CD74, GTPBP4, MAP2K7, TRABD, ING3,
PRR5, SCAMP1-AS1, RELA, TPP1, TOP1P1, TAF1D, SNAI3-AS1, PFKFB1, NUP50-DT, CBX7, LUC7L2, ZNF18, ACP6, TYW2, CFAP70, SERP1, ERICH1, HCFC2, TET2, CEP44, PECR, TNFAIP3, ANKRD36, DXO, SH2D2A,
TBCEL, FAM86FP, LINC00526, EEF1AKMT3, IRF2, MCM3AP-AS1, IMPACT, LOC728323, GABPB1-IT1, C11orf65, MEF2D, RNF113A, TATDN1, MAP7D3, KMT5B, WBP1, CNBP, SLC4A5, CSNK2A2, MAN1A1, TET3, POU6F1, MTRR, GOSR2, ZC3H12B,
LOC100507599, ACSM3, NSMCE3, EIF3E, RASGRP1, LOC100507071, EML2-AS1, F2R, UBE2G2, TKFC, MEX3C, ETFDH, INPP4A, NKIRAS1, HEMK1, PCM1, KLHL12, ANKRD23, CCPG1, ZNF281, C10orf95, ZBTB46, SLC38A9, SNORD19B, LARP1B,
RAC2, STPG3, H2BC21, GGA1, DNAJC4, DNAAF4-CCPG1, HVCN1, SAMD12, RNASEK-C17orf49, OAZ3, N4BP2L1, MYNN, ORMDL3, KLHDC9, RAB11FIP2, LOC642423, ZNF639, MARCHF1, LOC100507316, SNX4, BACH2, RAD9B, ONECUT2, ARHGEF2, TRIM44,
KHDC4, EPM2AIP1, LOC100129216, NHERF1, ABCC10, DHFR2, TRAPPC11, NAGLU, LOC100129924, LARGE1, POLR3D, ADAR, VN1R1, LINC00933, H2AC17, HLA-F, TRIP4, NBPF11, ZSCAN9, NFATC2, PREB, SPRYD4, FHIP2A, MIR3652, MYO15A,
UVSSA, ANKRA2, CATSPERG, ABCA5, ZNF839, RHBDD1, GAL3ST3, EOLA2-DT, MYH7B, NDUFA10, THAP9, ZNF84, NICN1, ZNF671, ZNF451, KDM6B, FAM216A, ZNF70, UCK2, ARFGAP3, ATP6V1G2, CRBN, LENG8, USE1, ATG4A,
SNORD56, SPARCL1, H2AC6, ZNF546, ABTB1, ASPM, TAF3, PARGP1, GCC1, TBL2, KLHL20, SMC1B, KCTD7, WDR45, PJVK, EPB41, ATG2B, VWA7, SNORD45A, RASGRP3, SETD6, LOC440300, LOC283038, LZTR1, NKPD1,
SMAD7, ODAD1, MPV17, NAGPA, SPG7, BPTF, PTCD2, BRD1, PYGM, TBX6, UBE2D3, ARL14EP, MEI1, ZNF142, SNORA26, WASHC5, PPCDC, C18ORF21, MNT, RBMX2, CDKN1B, ZNF195, NEMP1, TTBK2, MTERF4,
NSUN5P1, ZSCAN32, PCMTD1, CD72, DPH1, GRIPAP1, METTL14, CCDC134, PHAX, PTGR3, GMEB2, PMS2P3, TMEM192, PDCD4, SKIC3, ADA, EIF3D, SYF2, UCN, NIPSNAP1, LYSMD1, ZNF397, SNORA24, RSL1D1, GATD3,
SND1, MTX1, DNAJC13, ALG13, LOC100129917, RPUSD2, HLA-DMB, ALDOC, JUND, TRAPPC8, LRRC70, EIF4B, RPAP1, ZNF512, AUTS2, SMG8, CYB5D2, IFNAR1, COPS7B, RPS13, PAXBP1, SERINC3, MON2, SENP5, OSTC,
RBM12B-AS1, CATSPER2P1, BRD2, MIR4722, SEC14L1P1, HLA-DOB, MT-ND6, WRN, ETV3, USP49, KLHL10, ZNF827, CYLD, OSER1, CBX6, HSPA6, RXRB, THUMPD3-AS1, RWDD2B, MLH3, ANAPC16, SLC7A6OS, USO1, ARMH1, NKAPD1,
SLC50A1, SNORD14A, ANGEL1, LOC654841, PPRC1, CTC1, SLC4A1AP, AMER1, TCN2, SCNM1, RENBP, ZGRF1, ATIC, ITSN2, TRAM2, ZNF518A, MAT2A, ARHGAP30, RNF170, JAK3, IRF2BPL, APBA3, VMO1, NSUN5P2, ZMYM6,
SNORD87, STK10, RSL24D1, SNORD14B, PSMG4, SLC25A46, ZNF691, HLA-C, TNFAIP8L2-SCNM1, PCGF3, TSPAN31, GABARAPL2, TRIM25, NARF, TAF1C, CRY2, S1PR2, ARMCX3, CCNB3, KBTBD4, CCDC125, MIR3658, PIM3, TAF4B, CXXC1,
YBEY, MCIDAS, ZSCAN2, KIAA0040, DCST2, AGAP5, ABCA17P, TRMT61B, FKBP5, ARFGAP2, UBALD1, CYP3A7, VCPKMT, KIAA1586, TNRC6B, KRABD5, FAM219B, GPR179, CLK3, ZNF212, TMEM254, H2BC5, GPR155, SLC35E2B, CYB5R1,
NOL3, GP6, LOC100507306, LINC00957, SUB1, CTHRC1, ZNF302, SNORD2, SNORD48, INTS3, NAA60, SLC4A9, IZUMO4, MYH3, LOC100289495, FCRLB, PTEN, CLEC4A, PPFIA3, ALKBH3, NIBAN1, TMEM41A, TMEM225B, SAXO4, LOC100287329,
SNX29, LOC100508408, FKTN, STK16, TMEM218, LOC100133315, TRIM52, MSI2, TBL1XR1, TNFRSF10C, MLLT3, TBC1D12, MARS2, MIR4800, CFAP418, SESN3, ACSS1, AMT, RPL37A, PLXNC1, BMAL1, PPWD1, PPP4R1L, EXOC3-AS1, JMJD1C,
LOC100128077, VPS16, STX18-AS1, SENP2, ARHGAP4, DTX3, TRMT10B, SNORA3B, CCT6A2P, H2BC13, KATNAL2, PQBP1, LZTFL1, ZSCAN16-AS1, LRRC57, ATR, ACCS, ENGASE, RAPGEF2, SPATC1L, SRSF8, TRAP1, GALT, BBS12, CWF19L1,
TUG1, SNORA41, BTG1, MMUT, MACROD2, CHMP4B, GPATCH8, POLR3B, ETAA1, CERS2, PDIK1L, AKAP9, SLC25A14, FAM167A
